microRNA set: SDF2
Species: Homo sapiens
Database: miEAA, miRTarBase mature

microRNAs (1):
hsa-miR-132-3p
